Organism: Rattus norvegicus
Source: Reactome, Enrichment Map gene sets
Note: members projected from human orthologs

Genes (70):
Adcy1, Adcy2, Adcy3, Adcy4, Adcy5, Adcy6, Adcy7, Adcy8, Adcy9, Calm3, Camk4, Camkk1, Camkk2, Cdk5, Gna11, Gna14, Gna15, Gnai1, Gnai2, Gnai3, Gnal, Gnaq, Gnat3, Gnb1, Gnb2,
Gnb3, Gnb4, Gnb5, Gng10-ps1, Gng11, Gng12, Gng3, Gng4, Gng5, Gng7, Gng8, Gngt1, Grk2, Mapk1, Oprm1, Pde1a, Pde1b, Pde1c, Pde4a, Pde4b, Pde4c, Pde4d, Pdyn, Pla2g4a, Plcb1,
Plcb2, Plcb3, Plcb4, Pomc, Ppp1ca, Ppp1r1b, Ppp2ca, Ppp2cb, Ppp2r1a, Ppp2r1b, Ppp2r5d, Prkaca, Prkacb, Prkar1a, Prkar1b, Prkar2a, Prkar2b, Prkca, Prkcd, Prkcg

Pathway: Opioid Signalling
Identifier: 10184231
